aplastic anemia
Drosophila melanogaster, Alliance of Genome Resources disease annotations

A normocytic anemia that is characterized by a deficiency of red blood cells, white blood cells and platelets produced by bone marrow.

Identifier: DOID:12449
Synonyms: aplastic anemias; hypoplastic anemia; hypoplastic anemias
Parent terms: is a normocytic anemia; is a Bone Marrow Failure Disorders
Child terms with annotated genes: congenital hypoplastic anemia (45); sideroblastic anemia (10)
Evidence codes: IEA electronic annotation

Associated genes (14):
- sens-2 (senseless-2): marker via orthology, IEA based on GFI1B (Hsa)
- Jheh1 (Juvenile hormone epoxide hydrolase 1): implicated via orthology, IEA based on EPHX1 (Hsa)
- GstT2 (Glutathione S transferase T2): implicated via orthology, IEA based on GSTT1 (Hsa)
- nbs (nbs): implicated via orthology, IEA based on NBN (Hsa)
- Nop60B (Nucleolar protein at 60B): implicated via orthology, IEA based on DKC1 (Hsa)
- GstT4 (Glutathione S transferase T4): implicated via orthology, IEA based on GSTT1 (Hsa)
- mr (morula): marker via orthology, IEA based on ANAPC2 (Hsa)
- Sbds (SBDS ribosome maturation factor): implicated via orthology, IEA based on SBDS (Hsa)
- grn (grain): marker via orthology, IEA based on GATA2 (Hsa)
- GstT1 (Glutathione S transferase T1): implicated via orthology, IEA based on GSTT1 (Hsa)
- RasGAP1 (Ras GTPase activating protein 1): implicated via orthology, IEA based on Rasa3 (Mmu)
- Jheh3 (Juvenile hormone epoxide hydrolase 3): implicated via orthology, IEA based on EPHX1 (Hsa)
- GstT3 (Glutathione S transferase T3): implicated via orthology, IEA based on GSTT1 (Hsa)
- Jheh2 (Juvenile hormone epoxide hydrolase 2): implicated via orthology, IEA based on EPHX1 (Hsa)

Further genes annotated to more specific terms (51):
Pus1, RpS10a, CG14543, RpL5, Fancl, LeuRS-m, RpS28-like, mei-9, Fancm, HisT, RpS17, Grx5, spn-A, RpL18, RpS15Aa, Fancd2, sta, Usp1, Xrcc2, TyrRS-m, CG10286, CG2100, mus312, RpL27, Hsc20,
RpS19a, spn-D, RpS15Ab, RpL35, RpS28a, RpL8, RpS7, RpL15, RpS24, RpS19b, RpS26, RpS27, Calr, ABCB7, RpS10b, RpS28b, FANCI, RpS29, Alas, RpL35A, Hsc70-5, RpL11, PolZ2, RpL26, mus302,
RpS20
